Term: Langerhans-cell histiocytosis
Species: Homo sapiens
Database: DISEASES (Jensen lab), knowledge channel; confidence from 1 to 5
Description: A histiocytosis that is characterized by clonal proliferation of Langerhans cells.
Identifier: DOID:2571
Synonyms: generalized histiocytosis; Hand Schueller Christian Disease; Hand Schueller Christian Syndrome; Hand Schüller Christian Disease; Hand Schüller Christian Syndrome; Hashimoto-Pritzger Disease
Parent terms: is a interstitial lung disease; is a histiocytosis

Genes annotated directly (3):
- BRAF (B-Raf proto-oncogene, serine/threonine kinase): confidence 5, MedlinePlus
- MAP2K1 (mitogen-activated protein kinase kinase 1): confidence 5, MedlinePlus
- MAP3K1 (mitogen-activated protein kinase kinase kinase 1): confidence 5, MedlinePlus
